Organism: Homo sapiens
Source: DrugCentral

Targets (40):
- KCNA3 (potassium voltage-gated channel subfamily A member 3): blocker; mechanism of action; pIC50 4.05; ion channel
- KCNG2 (potassium voltage-gated channel modifier subfamily G member 2): blocker; mechanism of action; pIC50 4.05; ion channel
- KCNQ2 (potassium voltage-gated channel subfamily Q member 2): blocker; mechanism of action; pIC50 4.05; ion channel
- KCNB2 (potassium voltage-gated channel subfamily B member 2): blocker; mechanism of action; pIC50 4.05; ion channel
- KCNA4 (potassium voltage-gated channel subfamily A member 4): blocker; mechanism of action; pIC50 4.05; ion channel
- KCNH4 (potassium voltage-gated channel subfamily H member 4): blocker; mechanism of action; pIC50 4.05; ion channel
- KCNQ1 (potassium voltage-gated channel subfamily Q member 1): blocker; mechanism of action; pIC50 4.05; ion channel
- KCNA5 (potassium voltage-gated channel subfamily A member 5): blocker; mechanism of action; pIC50 4.05; ion channel
- KCNH8 (potassium voltage-gated channel subfamily H member 8): blocker; mechanism of action; pIC50 4.05; ion channel
- KCND1 (potassium voltage-gated channel subfamily D member 1): blocker; mechanism of action; pIC50 4.05; ion channel
- KCNA6 (potassium voltage-gated channel subfamily A member 6): blocker; mechanism of action; pIC50 4.05; ion channel
- KCNG1 (potassium voltage-gated channel modifier subfamily G member 1): blocker; mechanism of action; pIC50 4.05; ion channel
- KCNA2 (potassium voltage-gated channel subfamily A member 2): blocker; mechanism of action; pIC50 4.05; ion channel
- KCNH5 (potassium voltage-gated channel subfamily H member 5): blocker; mechanism of action; pIC50 4.05; ion channel
- KCNQ5 (potassium voltage-gated channel subfamily Q member 5): blocker; mechanism of action; pIC50 4.05; ion channel
- KCNH2 (potassium voltage-gated channel subfamily H member 2): blocker; mechanism of action; pIC50 4.05; ion channel
- KCNH3 (potassium voltage-gated channel subfamily H member 3): blocker; mechanism of action; pIC50 4.05; ion channel
- KCNF1 (potassium voltage-gated channel modifier subfamily F member 1): blocker; mechanism of action; pIC50 4.05; ion channel
- KCNS2 (potassium voltage-gated channel modifier subfamily S member 2): blocker; mechanism of action; pIC50 4.05; ion channel
- KCNA7 (potassium voltage-gated channel subfamily A member 7): blocker; mechanism of action; pIC50 4.05; ion channel
- KCNC2 (potassium voltage-gated channel subfamily C member 2): blocker; mechanism of action; pIC50 4.05; ion channel
- KCNC1 (potassium voltage-gated channel subfamily C member 1): blocker; mechanism of action; pIC50 4.05; ion channel
- KCNH6 (potassium voltage-gated channel subfamily H member 6): blocker; mechanism of action; pIC50 4.05; ion channel
- KCNH7 (potassium voltage-gated channel subfamily H member 7): blocker; mechanism of action; pIC50 4.05; ion channel
- KCNV1 (potassium voltage-gated channel modifier subfamily V member 1): blocker; mechanism of action; pIC50 4.05; ion channel
- KCNV2 (potassium voltage-gated channel modifier subfamily V member 2): blocker; mechanism of action; pIC50 4.05; ion channel
- KCNB1 (potassium voltage-gated channel subfamily B member 1): blocker; mechanism of action; pIC50 4.05; ion channel
- KCND3 (potassium voltage-gated channel subfamily D member 3): blocker; mechanism of action; pIC50 4.05; ion channel
- KCNS3 (potassium voltage-gated channel modifier subfamily S member 3): blocker; mechanism of action; pIC50 4.05; ion channel
- KCNA1 (potassium voltage-gated channel subfamily A member 1): blocker; mechanism of action; pIC50 4.05; ion channel
- KCNC3 (potassium voltage-gated channel subfamily C member 3): blocker; mechanism of action; pIC50 4.05; ion channel
- KCNQ3 (potassium voltage-gated channel subfamily Q member 3): blocker; mechanism of action; pIC50 4.05; ion channel
- KCND2 (potassium voltage-gated channel subfamily D member 2): blocker; mechanism of action; pIC50 4.05; ion channel
- KCNG3 (potassium voltage-gated channel modifier subfamily G member 3): blocker; mechanism of action; pIC50 4.05; ion channel
- KCNS1 (potassium voltage-gated channel modifier subfamily S member 1): blocker; mechanism of action; pIC50 4.05; ion channel
- KCNG4 (potassium voltage-gated channel modifier subfamily G member 4): blocker; mechanism of action; pIC50 4.05; ion channel
- KCNA10 (potassium voltage-gated channel subfamily A member 10): blocker; mechanism of action; pIC50 4.05; ion channel
- KCNH1 (potassium voltage-gated channel subfamily H member 1): blocker; mechanism of action; pIC50 4.05; ion channel
- KCNQ4 (potassium voltage-gated channel subfamily Q member 4): blocker; mechanism of action; pIC50 4.05; ion channel
- KCNC4 (potassium voltage-gated channel subfamily C member 4): blocker; mechanism of action; pIC50 4.05; ion channel

Compound: fampridine
